microRNA set: 3',5'-cyclic-nucleotide phosphodiesterase activity (GO:0004114)
Species: Homo sapiens
Database: miEAA, GO Annotations indirect mature

microRNAs (188):
hsa-miR-3191-5p, hsa-miR-7110-3p, hsa-miR-4799-3p, hsa-miR-944, hsa-miR-1207-5p, hsa-miR-6844, hsa-miR-223-5p, hsa-miR-6855-3p, hsa-miR-4786-5p, hsa-miR-548t-3p, hsa-miR-642a-3p, hsa-miR-1827, hsa-miR-6873-3p, hsa-miR-1304-5p, hsa-miR-2115-3p, hsa-miR-4753-3p, hsa-miR-7-5p, hsa-miR-4668-5p, hsa-miR-593-3p, hsa-miR-4689, hsa-miR-424-3p, hsa-miR-3614-3p, hsa-miR-3157-5p, hsa-miR-6888-3p, hsa-miR-5692a,
hsa-miR-3928-3p, hsa-miR-548ap-3p, hsa-miR-6076, hsa-miR-6817-3p, hsa-miR-3681-3p, hsa-miR-139-5p, hsa-miR-3148, hsa-miR-1237-3p, hsa-miR-8066, hsa-miR-5011-5p, hsa-miR-128-3p, hsa-miR-548ax, hsa-miR-4513, hsa-miR-195-5p, hsa-miR-6858-5p, hsa-miR-876-3p, hsa-miR-5196-5p, hsa-miR-4652-3p, hsa-miR-22-5p, hsa-miR-367-5p, hsa-miR-383-3p, hsa-miR-5683, hsa-miR-130b-5p, hsa-miR-3171, hsa-miR-7977,
hsa-miR-6807-5p, hsa-miR-1224-5p, hsa-miR-190a-3p, hsa-miR-8485, hsa-miR-6080, hsa-miR-4422, hsa-miR-650, hsa-miR-142-5p, hsa-miR-518c-5p, hsa-miR-548bb-3p, hsa-miR-4720-5p, hsa-miR-1225-3p, hsa-miR-548aa, hsa-miR-93-5p, hsa-miR-377-3p, hsa-miR-3136-5p, hsa-miR-6846-3p, hsa-miR-8055, hsa-miR-5579-5p, hsa-miR-326, hsa-miR-450a-1-3p, hsa-miR-4736, hsa-miR-2116-5p, hsa-miR-15b-5p, hsa-miR-497-5p,
hsa-miR-4747-5p, hsa-miR-340-5p, hsa-miR-199a-5p, hsa-miR-942-5p, hsa-miR-3147, hsa-miR-4282, hsa-miR-18b-5p, hsa-miR-3671, hsa-miR-302f, hsa-miR-323a-5p, hsa-miR-335-3p, hsa-miR-33a-3p, hsa-miR-5681b, hsa-miR-18a-5p, hsa-miR-5585-5p, hsa-miR-4735-3p, hsa-miR-548h-3p, hsa-miR-216a-3p, hsa-miR-103a-3p, hsa-miR-562, hsa-miR-6824-3p, hsa-miR-6857-3p, hsa-miR-5011-3p, hsa-miR-6814-5p, hsa-miR-4691-3p,
hsa-miR-361-5p, hsa-miR-30a-3p, hsa-miR-4266, hsa-miR-3120-3p, hsa-miR-4735-5p, hsa-miR-4302, hsa-miR-4425, hsa-miR-4760-3p, hsa-miR-4743-3p, hsa-miR-433-5p, hsa-miR-30e-3p, hsa-miR-7151-5p, hsa-miR-511-3p, hsa-miR-6838-5p, hsa-miR-1287-3p, hsa-miR-1233-3p, hsa-miR-3915, hsa-miR-4325, hsa-miR-129-5p, hsa-miR-19b-3p, hsa-miR-1324, hsa-miR-548d-3p, hsa-miR-124-3p, hsa-miR-5588-5p, hsa-miR-6764-3p,
hsa-miR-6867-5p, hsa-miR-4284, hsa-miR-7150, hsa-miR-4457, hsa-miR-6818-3p, hsa-miR-7843-3p, hsa-miR-103a-2-5p, hsa-miR-4677-5p, hsa-miR-3910, hsa-miR-155-5p, hsa-miR-3120-5p, hsa-miR-6840-3p, hsa-miR-3646, hsa-miR-3613-3p, hsa-miR-130b-3p, hsa-miR-15a-5p, hsa-miR-3119, hsa-miR-16-5p, hsa-miR-1910-3p, hsa-miR-7849-3p, hsa-miR-4776-3p, hsa-miR-4502, hsa-miR-548z, hsa-miR-26b-5p, hsa-miR-570-3p,
hsa-miR-4763-3p, hsa-miR-6895-3p, hsa-miR-4666b, hsa-miR-3611, hsa-miR-335-5p, hsa-miR-548ac, hsa-miR-106a-3p, hsa-miR-5582-3p, hsa-miR-192-3p, hsa-miR-665, hsa-miR-4328, hsa-miR-30d-3p, hsa-miR-548ao-5p, hsa-miR-3128, hsa-miR-642b-3p, hsa-miR-6888-5p, hsa-miR-199b-5p, hsa-miR-6783-5p, hsa-miR-424-5p, hsa-miR-5590-3p, hsa-miR-4682, hsa-miR-31-3p, hsa-miR-7158-3p, hsa-miR-211-5p, hsa-miR-6797-3p,
hsa-miR-3680-3p, hsa-miR-3182, hsa-miR-3612, hsa-miR-24-3p, hsa-miR-4684-3p, hsa-miR-1265, hsa-miR-6511a-5p, hsa-miR-4439, hsa-miR-330-5p, hsa-miR-4433a-3p, hsa-miR-1267, hsa-miR-607, hsa-miR-6835-3p
